Organism: Escherichia coli K-12
Source: Gene Ontology annotations
Aspect: biological process
Evidence codes: IDA direct assay

Genes annotated directly (2):
- csdA (cysteine sulfinate desulfinase): involved in, IDA PMID:9278392
- iscS (cysteine desulfurase IscS): involved in, IDA PMID:10739946

Complexes and other annotated entities (2):
- csdA L-cysteine desulfurase complex: involved in, IDA PMID:9278392
- L-cysteine desulfurase complex: involved in, IDA PMID:10739946

GO term: L-selenocysteine catabolic process
The chemical reactions and pathways resulting in the breakdown of selenocysteine, an essential component of glutathione peroxidase and some other proteins.
Identifier: GO:0016261
Synonyms: selenocysteine breakdown; selenocysteine catabolic process; selenocysteine catabolism; selenocysteine degradation
Parent terms: is a amino acid catabolic process; is a modified amino acid catabolic process; is a proteinogenic amino acid catabolic process
